Lipoproteins
Homo sapiens, Enrichr library PhenGenI Association 2021

Set type: genes mapped to variants associated with a trait
Resource: https://www.ncbi.nlm.nih.gov/gap/phegeni

Genes (70):
- LIPG (lipase G, endothelial type)
- DNAH11 (dynein axonemal heavy chain 11)
- DOCK1 (dedicator of cytokinesis 1)
- LOC101928694
- APOE (apolipoprotein E)
- GRIK2 (glutamate ionotropic receptor kainate type subunit 2)
- SERPINB7 (serpin family B member 7)
- RPL30P9 (ribosomal protein L30 pseudogene 9)
- LDAH (lipid droplet associated hydrolase)
- ABCG8 (ATP binding cassette subfamily G member 8)
- FZD10-AS1 (FZD10 antisense RNA 1)
- TRI-AAT11-1 (tRNA-Ile (anticodon AAT) 11-1)
- PPP1R2C (PPP1R2 family member C)
- IMPDH1P4 (inosine monophosphate dehydrogenase 1 pseudogene 4)
- PCSK9 (proprotein convertase subtilisin/kexin type 9)
- SNX29 (sorting nexin 29)
- LPL (lipoprotein lipase)
- LARP1BP1 (LARP1B pseudogene 1)
- ANGPTL4 (angiopoietin like 4)
- SAMMSON (survival associated mitochondrial melanoma specific oncogenic non-coding RNA)
- TDRD15 (tudor domain containing 15)
- USP24 (ubiquitin specific peptidase 24)
- HMGCR (3-hydroxy-3-methylglutaryl-CoA reductase)
- PLEK (pleckstrin)
- ZPR1 (ZPR1 zinc finger)
- LINC00861 (long independently transcribed non-coding RNA 861)
- SUMO2P5 (SUMO2 pseudogene 5)
- FTLP1 (ferritin light chain pseudogene 1)
- HNRNPA1P67 (heterogeneous nuclear ribonucleoprotein A1 pseudogene 67)
- APOB (apolipoprotein B)
- LDLR (low density lipoprotein receptor)
- TTC39B (tetratricopeptide repeat domain 39B)
- APOC1 (apolipoprotein C1)
- ABCG5 (ATP binding cassette subfamily G member 5)
- SPOCK1 (SPARC (osteonectin), cwcv and kazal like domains proteoglycan 1)
- PLTP (phospholipid transfer protein)
- PRR16 (proline rich 16)
- VCX (variable charge X-linked)
- HSPE1P1 (heat shock protein family E (Hsp10) member 1 pseudogene 1)
- UBC (ubiquitin C)
- LOC102724766
- USP38 (ubiquitin specific peptidase 38)
- MCF2 (MCF.2 cell line derived transforming sequence)
- STS (steroid sulfatase)
- ABCA1 (ATP binding cassette subfamily A member 1)
- MAFB (MAF bZIP transcription factor B)
- HAPLN4 (hyaluronan and proteoglycan link protein 4)
- RPL28P4 (ribosomal protein L28 pseudogene 4)
- FAM170A (family with sequence similarity 170 member A)
- LIPC (lipase C, hepatic type)
- LSM3P4 (LSM3 pseudogene 4)
- SCARB1 (scavenger receptor class B member 1)
- WDFY4 (WDFY family member 4)
- APOA2 (apolipoprotein A2)
- CETP (cholesteryl ester transfer protein)
- LPA (lipoprotein(a))
- FCER1G (Fc epsilon receptor Ig)
- C1orf87 (chromosome 1 open reading frame 87)
- CYP2J2 (cytochrome P450 family 2 subfamily J member 2)
- EXOC5P1 (exocyst complex component 5 pseudogene 1)
- GALNT2 (polypeptide N-acetylgalactosaminyltransferase 2)
- HNRNPA1P13 (heterogeneous nuclear ribonucleoprotein A1 pseudogene 13)
- PCIF1 (phosphorylated CTD interacting factor 1)
- SMARCA4 (SWI/SNF related BAF chromatin remodeling complex subunit ATPase 4)
- MMP9 (matrix metallopeptidase 9)
- MLXIPL (MLX interacting protein like)
- SMUG1P1 (single-strand-selective monofunctional uracil-DNA glycosylase 1 pseudogene 1)
- HERPUD1 (homocysteine inducible ER protein with ubiquitin like domain 1)
- TRIB1 (tribbles pseudokinase 1)
- RNU6ATAC5P (RNA, U6atac small nuclear 5, pseudogene)
